Organism: Homo sapiens
Source: miEAA, NPInter precursor

microRNAs (1):
- hsa-mir-107

microRNA set: NONHSAG028809
